# negative regulation of muscle hypertrophy

Organism: Homo sapiens
Source: Harmonizome dataset GO Biological Process Annotations 2025
Set type: biological process
Association: gene-biological process associations from curated gene annotations
Measurement: association by literature curation

Any process that stops, prevents, or reduces the frequency, rate, or extent of muscle hypertrophy. (Gene Ontology, GO_0014741)

Genes (8):
MLIP, GLRX3, SMAD4, NOTCH1, P2RX4, BMP10, RGS2, CAV3

Link: http://amigo.geneontology.org/amigo/term/GO:0014741
